cell division site
Mus musculus, Gene Ontology annotations

The eventual plane of cell division (also known as cell cleavage or cytokinesis) in a dividing cell. In Eukaryotes, the cleavage apparatus, composed of septin structures and the actomyosin contractile ring, forms along this plane, and the mitotic, or meiotic, spindle is aligned perpendicular to the division plane. In bacteria, the cell division site is generally located at mid-cell and is the site at which the cytoskeletal structure, the Z-ring, assembles.

Identifier: GO:0032153
Synonyms: cell division plane
Parent terms: is a cellular anatomical structure
Child terms with annotated genes: actomyosin contractile ring (7); cleavage furrow (60); equatorial cell cortex (1)
Aspect: cellular component
Evidence codes: IBA biological aspect of ancestor; IDA direct assay

Genes annotated directly (1):
- Gtf2b (general transcription factor IIB): is active in, IDA PMID:24244602

Genes annotated directly: is active in, IBA (15):
Fry, Fryl, Septin1, Septin10, Septin11, Septin12, Septin14, Septin2, Septin3, Septin4, Septin5, Septin6, Septin7, Septin8, Septin9

Further genes annotated to more specific terms (61):
Nde1, Hmcn2, Ssh1, Ppp1cc, Diaph3, Itgb1, Mylk, Fsd1, Svil, Psd, Katnbl1, Kif20a, Rdx, Icam2, Zfyve19, Rab11a, Myh9, Lima1, Pitpnm1, Plekhg6, Pstpip1, Rhoa, Plcd3, Htr3a, Pkn1,
Anln, 4930544G11Rik, Cit, Spire2, Cep55, Wdr73, Ect2, Pdxp, Ankrd45, Nf2, Rhoc, Plk4, Arf6, Spire1, Pkn2, Rala, Men1, Rab11fip4, Stambp, Exoc7, Mastl, Or2a7, Hmcn1, Rab21, Myh10,
Arhgap19, Spn, Psd2, Dctn3, Tpm3, Maea, Myh2, Rab11fip3, Racgap1, Rtkn, Rhob
